Organism: Homo sapiens
Source: ChEA3 tissue library, osteoblast
Content: genes co-expressed with the factor in samples of this tissue

Co-expressed genes (300):
C1orf115, RP11-467J12.4, FAM153A, ASPHD1, CDHR4, PALM3, SVOPL, NECTIN4-AS1, HLA-V, MYT1L, IGHVII-30-43, CA11, CACNG8, SLC9A4, DUX4L19, C22orf46P, RP11-566K19.12, CEACAM22P, RP11-814E24.1, NET1, DNAAF1, GDF11, MYOZ3, AL354828.2, MEFV,
MORN3, EIF4E1B, HTR3E, VSIG1, PLEKHA4, TAF15, ZSWIM9, RASSF3, RP11-2I17.1, PABIR3, CABP4, NSRP1, TCEANC2, LAIR1, POU2AF1, XKR4, DCX, HIRIP3, ARHGAP11A, ARL5C, IFT54, H2BC26, USHBP1, TAF3, AC007347.1,
NFKBIB, ESF1, CTB-159G17.3, GSG1L, CTB-134H23.3, OR1X1P, PYHIN1, UPF3B, PCDH11Y, SLC5A5, NUDT16, SLC34A1, ZNF354B, ACKR2, PRSS27, CENPB, ZNF707, HINT3, RHBG, AC110926.4, CCL5, STAP2, FAM74A4, RP11-483E23.2, FBXW4,
MFAP1, XKR9, SPACA6, ZNF326, ADIPOQ, PSMC3IP, GUCY2EP, HYAL4, RBM22P2, RP11-231P20.2, GXYLT1, SIGLEC10, RP11-492D6.3, CFAP92, WDR43, GPR82, GRAP2, SSX2B, ALDH1L1, ARHGAP11B, SYP, CCR4, ROPN1B, STUM, RP11-216M21.1,
TRAK2, SAG, CIMIP5, CEACAM1, LCN8, RPS6KA5, CASP16P, BTNL9, SH2D3A, EPB41L4A, HMCN2, RASGRP3, MAP3K15, CDH12, CACNA1F, CSF2RA, C15orf40, CDK11B, SNX8, ELAVL4, TCEAL2, ADGRV1, SPATA21, C12orf60, MAS1,
CTC-281F24.3, TSR2, MROH7, AC243687.1, NDUFV3, YWHAQP5, SLC11A1, NSG1, CYP4B1, RP4-701O16.5, TMEM105, HAMP, BCL2L2, TSLIG3C, UTP11, C1orf210, DRC8, P2RX5-TAX1BP3, CTD-3088G3.8, TCF23, AC073065.3, CD33, AC073657.1, GPS2, SCN2B,
LRRC69, RP11-153M7.3, GNG4, MYO3B, ANP32B, LDHBP1, PRB1, CTC-539A10.7, OR4C3, KCNJ6, PIWIL3, CHCHD7, ZC3H8, MOGAT3, CFAP74, ORC4, ZNF835, MACC1, LCK, HNRNPH3, HAP1, TMBIM7P, HNRNPA1P40, SAP18, HBG2,
SCIMP, ACBD7, SLC16A10, CA14, RNFT2, IK, LRG1, RAB11FIP4, WDR74, MUC4, RP11-10O17.1, AP4S1, RIMS2, GEMIN6, HMGN5, ZAN, KLHL6, MARVELD3, CWC27, IKZF3, MGC2752, PSMG4, RNF20, INGX, TUBD1,
MRPS5, CHAF1A, TMEM266, GPATCH4, APOBEC3A, CYP4F8, VWA5B1, CUX2, ANP32A, CYTH4, AC131263.1, RASAL1, ACSL6, IGHG1, MYH16, SYTL1, CDC42BPG, C9orf85, GNL1, HP, PDCD6IPP2, FBXO48, ZNF157, ITGAL, DOCK8,
KCNJ5, UPB1, BNIP3P28, PKP4, RBM47, SPIRE2, HERC2P8, MTURN, CHGB, KLB, HERC2P5, TMPRSS3, CLEC17A, AL353898.1, MTFMT, GAB2, SLC27A5, TNFRSF9, CHRNA7, AC004824.1, AC004824.2, TMEM145, RP11-331G2.6, ELOC, MS4A10,
ANKRD62, SLC4A1, RPUSD4, CA5A, PTAFR, DAND5, FAM221A, BNIP3P37, AL691477.1, PRSS40A, AP005901.1, KBTBD12, RP11-804M7.1, LILRA5, ARHGAP45, IL40, CCDC34, AC011380.8, FUT1, GABRG3, MCF2L2, PCNPP2, CNDP1, SIAE, ZNF101,
CYP4F3, SSTR2, NPFFR1, RND2, GNRHR2, DPYSL5, CCDC13, LIN28A, RRP8, ZC3H11D, MYADML, SCN4A, CACNA1D, CRYBB2P1, KLC3, AC005086.2, ASB3, LIM2, SLC36A2, REXO1L1P, KSR2, PTPRT, NDUFAF6, TMEM45B, METAP2

Transcription factor: CREB3L3 (cAMP responsive element binding protein 3 like 3)
